positive regulation of nitric oxide biosynthetic process
Saccharomyces cerevisiae S288C, Gene Ontology annotations

Any process that activates or increases the frequency, rate or extent of the chemical reactions and pathways resulting in the formation of nitric oxide.

Identifier: GO:0045429
Synonyms: positive regulation of nitric oxide anabolism; positive regulation of nitric oxide biosynthesis; positive regulation of nitric oxide formation; positive regulation of nitric oxide synthesis; up regulation of nitric oxide biosynthetic process; up-regulation of nitric oxide biosynthetic process
Parent terms: is a positive regulation of biosynthetic process; is a regulation of nitric oxide biosynthetic process
Regulates: positively regulates nitric oxide biosynthetic process
Aspect: biological process
Evidence codes: IMP mutant phenotype

Genes annotated directly (1):
- TAH18 (NAPDH-dependent diflavin reductase): involved in, IMP PMID:27178802
